Organism: Saccharomyces cerevisiae S288C
Source: Gene Ontology annotations
Aspect: biological process
Evidence codes: IGI genetic interaction; IMP mutant phenotype

Genes annotated directly (3):
- SMA2 (Sma2p): involved in, IMP PMID:18756268
- SPO1 (putative carboxylic ester hydrolase): involved in, IGI with SMA2 PMID:18756268; IMP PMID:18756268
- SPO19 (Spo19p): involved in, IGI with SMA2 PMID:18756268; IMP PMID:18756268

GO term: spore membrane bending pathway
The process in which a bending force is generated in the prospore membrane to form the characteristic curved shape of the prospore.
Identifier: GO:0070583
Synonyms: ascospore-type prospore membrane bending; forespore membrane bending; FSM bending
Parent terms: is a membrane organization; is a meiotic cell cycle process; part of ascospore-type prospore membrane formation
